Organism: Homo sapiens
Source: miEAA, HMDD precursor

microRNAs (2):
- hsa-mir-146a
- hsa-mir-210

microRNA set: Hemoglobin Diseases
